# AHI1

Organism: Homo sapiens
Source: Harmonizome dataset Pathway Commons Protein-Protein Interactions
Set type: interacting protein
Association: protein-protein associations from low-throughput or high-throughput protein-protein interaction data
Measurement: association by data aggregation

Abelson helper integration site 1. This gene is apparently required for both cerebellar and cortical development in humans. This gene mutations cause specific forms of Joubert syndrome-related disorders. Joubert syndrome (JS) is a recessively inherited developmental brain disorder with several identified causative chromosomal loci. Alternatively spliced transcript variants encoding different isoforms have been identified. [provided by RefSeq, Oct 2008] (NCBI Entrez Gene Database, 54806)

Genes (5):
SMYD2, COL18A1, ELAVL1, KHDRBS1, DNM2

Link: http://www.ncbi.nlm.nih.gov/gene/54806
